APLN (Homo sapiens): relations recorded in MSigDB transcription factor motif sets

APLN has its expression controlled by E2F1; MAX; MEIS1; MYB; MYC; NF1; NHLH1; REPIN1; SOX9; SP1; TCF3; XBP1; ZEB1.